Curated Gene Ontology annotations of one organism
Evidence codes: ISS sequence or structural similarity

membrane (cellular component, GO:0016020)
- rho (Rhodopsin): located in, ISS

mitochondrial inner membrane (cellular component, GO:0005743)
- mt-cyb (Cytochrome b): located in, ISS

photoreceptor disc membrane (cellular component, GO:0097381)
- rho: located in, ISS

plasma membrane (cellular component, GO:0005886)
- rho: located in, ISS

G protein-coupled opsin signaling pathway (biological process, GO:0016056)
- rho: involved in, ISS

absorption of visible light (biological process, GO:0016038)
- rho: involved in, ISS

transducin-mediated opsin signaling pathway (biological process, GO:0141190)
- rho: involved in, ISS

11-cis retinal binding (molecular function, GO:0005502)
- rho: enables, ISS

G protein-coupled photoreceptor activity (molecular function, GO:0008020)
- rho: enables, ISS

Organism: Zeus faber
